Relations of Homo sapiens GORASP2 in curated interaction databases, through Pathway Commons

GORASP2 interacts with AAMDC (IntAct/BioGRID) [PMID 25416956]; ACBD3 (BioGRID) [PMID 22863883]; ACE2 (BioGRID) [PMID 34709727]; ACY3 (IntAct/BioGRID) [PMID 21516116, 25416956, 29892012, 31515488, 32296183]; AHNAK (BioGRID) [PMID 26344197]; AIMP2 (BioGRID) [PMID 35831314]; AKAP1 (BioGRID) [PMID 34079125]; ALKBH4 (IntAct/BioGRID) [PMID 32296183]; ANPEP (BioGRID) [PMID 34709727]; APIP (IntAct/BioGRID) [PMID 32296183]; APP (BioGRID) [PMID 21832049]; ARF4 (BioGRID) [PMID 35844135]; ARF5 (BioGRID) [PMID 35844135]; ARF6 (BioGRID) [PMID 34079125]; ARFRP1 (BioGRID) [PMID 35844135]; ARHGEF15 (IntAct/BioGRID) [PMID 32296183]; ARL1 (BioGRID) [PMID 35844135]; ARL5A (BioGRID) [PMID 35844135]; ARL5B (BioGRID) [PMID 35844135]; ARL6IP1 (IntAct/BioGRID) [PMID 25416956, 29892012]; ARL8B (BioGRID) [PMID 35844135]; ASMTL (IntAct/BioGRID) [PMID 32296183]; ATG9A (BioGRID) [PMID 35977480]; ATP2A1 (BioGRID) [PMID 34079125]; ATP2C1 (BioGRID) [PMID 35271311].
GORASP2 interacts with ATP6AP1 (BioGRID) [PMID 33961781]; ATP6V1G1 (IntAct/BioGRID) [PMID 32296183]; ATXN1 (IntAct) [PMID 32814053]; ATXN1L (BioGRID) [PMID 16713569]; ATXN3 (IntAct) [PMID 32814053]; B3GAT1 (BioGRID) [PMID 34079125]; BAG3 (BioGRID) [PMID 22939629]; BCAP31 (BioGRID) [PMID 34079125]; BEND5 (IntAct/BioGRID) [PMID 21516116, 25416956, 29892012]; BET1 (IntAct/BioGRID) [PMID 29568061, 35271311]; BLMH (BioGRID) [PMID 22863883]; BLZF1 (IntAct/BioGRID/HPRD) [PMID 11739401, 11739402, 21988832, 28514442, 33961781, 35271311]; BOP1 (BioGRID) [PMID 22863883]; BTBD3 (IntAct/BioGRID) [PMID 32296183]; C1orf94 (IntAct/BioGRID) [PMID 25416956, 29892012, 32296183]; C21orf91 (IntAct/BioGRID) [PMID 32296183]; CANX (IntAct/BioGRID) [PMID 29568061, 35271311]; CARHSP1 (IntAct/BioGRID) [PMID 32296183]; CAV1 (BioGRID) [PMID 34079125]; CBLB (IntAct/BioGRID/HPRD) [PMID 16189514, 25416956, 31515488, 32296183]; CBY1 (IntAct/BioGRID) [PMID 32296183]; CCDC6 (BioGRID) [PMID 35384245]; CCDC90B (IntAct/BioGRID) [PMID 32296183]; CDA (IntAct/BioGRID) [PMID 32296183]; CDC23 (IntAct/BioGRID) [PMID 25416956, 32296183].
GORASP2 interacts with CDC42 (BioGRID) [PMID 31871319]; CDH1 (BioGRID) [PMID 25468996]; CDK18 (IntAct/BioGRID) [PMID 32296183]; CDK5 (IntAct/BioGRID) [PMID 27173435]; CDKN2D (IntAct/BioGRID) [PMID 32296183]; CEP76 (IntAct/BioGRID) [PMID 32296183]; CFTR (IntAct) [PMID 21884936, 36012204]; CGGBP1 (IntAct/BioGRID) [PMID 32296183]; CHMP1A (IntAct/BioGRID) [PMID 32296183]; CKAP4 (BioGRID) [PMID 34079125]; CLEC4D (BioGRID) [PMID 34709727]; CLEC4E (BioGRID) [PMID 34709727]; CNTNAP2 (IntAct/BioGRID) [PMID 32296183]; CRYAA (IntAct/BioGRID) [PMID 25416956, 29892012, 31515488, 32296183]; CRYAB (IntAct/BioGRID) [PMID 32296183]; CSF1R (IntAct/BioGRID) [PMID 35384245]; CSNK1D (IntAct) [PMID 32814053]; CUL3 (BioGRID) [PMID 22863883]; CXADR (BioGRID) [PMID 34079125]; DCTD (IntAct/BioGRID) [PMID 25416956, 29892012, 32296183]; DDX43 (BioGRID) [PMID 26344197]; DECR2 (BioGRID) [PMID 35271311]; DERL1 (BioGRID) [PMID 34079125]; DIPK2A (BioGRID) [PMID 35271311]; DLD (BioGRID) [PMID 35831314].
GORASP2 interacts with DMC1 (IntAct/BioGRID) [PMID 25416956, 31515488, 32296183]; DNAJB13 (IntAct/BioGRID) [PMID 32296183]; DPP4 (BioGRID) [PMID 34709727]; DPYSL2 (IntAct/BioGRID) [PMID 25416956, 29892012, 31515488, 32296183]; DRC12 (IntAct/BioGRID) [PMID 25416956, 29892012]; DUSP18 (IntAct/BioGRID) [PMID 27880917]; DUSP21 (IntAct/BioGRID) [PMID 25416956, 31515488, 32296183]; DUSP4 (IntAct/BioGRID) [PMID 32296183]; DYRK3 (IntAct/BioGRID) [PMID 32296183]; E2F4 (BioGRID) [PMID 35253629]; EBAG9 (BioGRID) [PMID 34079125]; ECHDC1 (IntAct/BioGRID) [PMID 32296183]; EEF1A1 (BioGRID) [PMID 22939629, 26344197]; EEF1A2 (BioGRID) [PMID 26344197]; EGFR (IntAct/BioGRID) [PMID 35384245]; EIF2B1 (IntAct/BioGRID) [PMID 25416956, 29892012, 31515488, 32296183]; ELAC2 (BioGRID) [PMID 26344197]; ELOVL5 (BioGRID) [PMID 34079125]; EMD (BioGRID) [PMID 34079125]; EMILIN3 (IntAct/BioGRID) [PMID 32296183]; ENOX1 (IntAct/BioGRID) [PMID 25416956]; ENOX2 (BioGRID) [PMID 32296183]; EPHA4 (IntAct/BioGRID) [PMID 35384245]; EPHA5 (IntAct/BioGRID) [PMID 35384245]; EPHA7 (IntAct/BioGRID) [PMID 35384245].
GORASP2 interacts with EPHA8 (IntAct/BioGRID) [PMID 35384245]; EPHB2 (IntAct/BioGRID) [PMID 35384245]; EPHB6 (IntAct/BioGRID) [PMID 35384245]; ERGIC1 (BioGRID) [PMID 34079125]; ERGIC2 (BioGRID) [PMID 34079125]; ERLIN2 (BioGRID) [PMID 35271311]; ERP44 (BioGRID) [PMID 35271311]; ESR1 (IntAct/BioGRID) [PMID 31527615]; ESR2 (BioGRID) [PMID 29509190]; ETHE1 (IntAct/BioGRID) [PMID 32296183]; EWSR1 (BioGRID) [PMID 22939629, 26344197]; FAM98B (BioGRID) [PMID 26344197]; FGFR1 (IntAct/BioGRID) [PMID 35384245]; FGFR3 (IntAct/BioGRID) [PMID 35384245]; FGFR4 (IntAct/BioGRID) [PMID 35384245]; FHIP2A (IntAct) [PMID 34882091]; FIG4 (IntAct/BioGRID) [PMID 32296183]; FLOT1 (IntAct/BioGRID) [PMID 28514442]; FLOT2 (IntAct/BioGRID) [PMID 28514442]; FOXM1 (IntAct) [PMID 23241949]; FSBP (BioGRID) [PMID 16189514]; FURIN (IntAct/BioGRID) [PMID 20608975, 34709727]; GABPB2 (IntAct/BioGRID) [PMID 25416956, 32296183]; GALNT2 (BioGRID) [PMID 35271311]; GARS1 (BioGRID) [PMID 22863883].
GORASP2 interacts with GJA1 (BioGRID) [PMID 34079125]; GJD3 (BioGRID) [PMID 34079125]; GNG7 (IntAct/BioGRID) [PMID 32296183]; GNGT1 (IntAct/BioGRID) [PMID 32296183]; GOLGA2 (IntAct/BioGRID/HPRD) [PMID 10487747, 11739401, 11739402, 21900206, 25416956, 28514442 and 5 more]; GOLGA6L2 (IntAct/BioGRID) [PMID 32296183]; GOLGB1 (IntAct) [PMID 20608975]; GORASP1 (BioGRID) [PMID 34079125]; GRIK1 (IntAct) [PMID 35914814]; GSTP1 (BioGRID) [PMID 35271311]; GSTZ1 (IntAct/BioGRID) [PMID 32296183]; GTF2A1 (BioGRID) [PMID 22863883]; GTF2IRD1 (IntAct/BioGRID) [PMID 32296183]; HNRNPR (BioGRID) [PMID 35831314]; HOXC5 (IntAct/BioGRID) [PMID 32296183]; HRAS (IntAct/BioGRID) [PMID 30194290, 30442766]; HSBP1 (IntAct/BioGRID) [PMID 32296183]; HSD17B11 (BioGRID) [PMID 34079125]; HSD3B7 (BioGRID) [PMID 34079125]; HSPA5 (BioGRID) [PMID 35271311]; IFIT5 (BioGRID) [PMID 35831314]; IFITM1 (BioGRID) [PMID 34709727]; IFITM3 (BioGRID) [PMID 34709727]; IFT25 (IntAct/BioGRID) [PMID 32296183]; INPP4B (BioGRID) [PMID 35831314].
GORASP2 interacts with ISCA1 (IntAct/BioGRID) [PMID 28514442, 33961781]; JADE2 (IntAct/BioGRID) [PMID 25416956]; KCTD13 (IntAct/BioGRID) [PMID 32296183]; KCTD5 (BioGRID/HPRD) [PMID 16501559, 19361449]; KCTD7 (IntAct/BioGRID) [PMID 32296183]; KCTD9 (IntAct/BioGRID) [PMID 25416956, 29892012, 32296183]; KIF14 (IntAct/BioGRID) [PMID 28514442, 33961781, 35271311]; KIFBP (IntAct/BioGRID) [PMID 28514442, 33961781]; KIFC3 (IntAct/BioGRID) [PMID 25416956, 32296183]; KRAS (IntAct/BioGRID) [PMID 30194290, 30442766, 34079125]; KRTAP5-11 (IntAct/BioGRID) [PMID 32296183]; LAMP1 (IntAct/BioGRID) [PMID 29568061, 34079125, 35271311]; LAMP2 (BioGRID) [PMID 34079125]; LAMP3 (BioGRID) [PMID 34079125]; LAMTOR1 (BioGRID) [PMID 34079125]; LAMTOR5 (BioGRID) [PMID 22939629]; LMAN1 (BioGRID) [PMID 34079125, 35271311]; LMAN2 (BioGRID) [PMID 35271311]; LMBR1L (BioGRID) [PMID 31073040]; LONRF1 (IntAct/BioGRID) [PMID 25416956, 29892012, 32296183]; LRRC59 (BioGRID) [PMID 34079125]; LRRK2 (IntAct) [PMID 31046837]; LTBP3 (BioGRID) [PMID 21988832]; LTK (IntAct/BioGRID) [PMID 35384245]; MAN1A1 (BioGRID) [PMID 35271311].
GORASP2 interacts with MAP1LC3B (IntAct/BioGRID) [PMID 25416956, 32296183]; MAPK1 (BioGRID/HPRD) [PMID 11408587]; MAPK14 (BioGRID) [PMID 11408587]; MAPK8 (BioGRID) [PMID 11408587]; MARCKS (BioGRID) [PMID 34079125]; MATN4 (IntAct/BioGRID) [PMID 32296183]; ME1 (BioGRID) [PMID 22863883]; MID2 (IntAct/BioGRID) [PMID 25416956, 29892012, 32296183]; MIEN1 (IntAct/BioGRID) [PMID 32296183]; MIF (IntAct/BioGRID/HPRD) [PMID 16189514]; MMP14 (IntAct) [PMID 20608975]; MMP15 (BioGRID) [PMID 33961781]; MORN2 (IntAct/BioGRID) [PMID 25416956]; MPLKIP (IntAct/BioGRID) [PMID 32296183]; MSC (IntAct/BioGRID) [PMID 32296183]; MUSK (IntAct/BioGRID) [PMID 35384245]; MYBBP1A (BioGRID) [PMID 35271311]; MYOM3 (IntAct/BioGRID) [PMID 32296183]; NAA40 (BioGRID) [PMID 33916271]; NAPA (BioGRID) [PMID 35271311]; NCOA5 (BioGRID) [PMID 32296183]; NHSL2 (IntAct/BioGRID) [PMID 32296183]; NME1 (IntAct/BioGRID/HPRD) [PMID 16189514]; NMNAT1 (IntAct/BioGRID) [PMID 32296183]; NONO (BioGRID) [PMID 22939629].
GORASP2 interacts with NQO2 (IntAct/BioGRID/HPRD) [PMID 16189514, 31515488, 32296183]; NRAS (IntAct/BioGRID) [PMID 30194290, 30442766, 30639242]; NRP1 (BioGRID) [PMID 34709727]; NSF (BioGRID) [PMID 35271311]; NTRK1 (IntAct/BioGRID) [PMID 35384245]; NTRK2 (IntAct/BioGRID) [PMID 35384245]; NTRK3 (IntAct/BioGRID) [PMID 35384245]; NUDT5 (IntAct/BioGRID) [PMID 32296183]; NUP155 (BioGRID) [PMID 34079125]; NUP62 (IntAct/BioGRID/HPRD) [PMID 16189514, 29892012]; OCLN (BioGRID) [PMID 34079125]; ODC1 (IntAct/BioGRID) [PMID 25416956, 29892012, 32296183]; OGT (BioGRID) [PMID 32994395]; OTULINL (BioGRID) [PMID 31056421]; PANX1 (BioGRID) [PMID 34079125]; PCBD1 (IntAct/BioGRID/HPRD) [PMID 16189514, 29892012, 31515488, 32296183]; PCM1 (BioGRID) [PMID 35384245]; PDE9A (IntAct/BioGRID) [PMID 25416956, 29892012]; PDGFRA (IntAct/BioGRID) [PMID 35384245]; PDGFRB (IntAct/BioGRID) [PMID 35384245]; PDLIM1 (IntAct/BioGRID) [PMID 27173435]; PGP (IntAct/BioGRID) [PMID 27880917]; PGRMC1 (BioGRID) [PMID 35271311]; PLGRKT (IntAct) [PMID 29568061]; PNMA5 (IntAct/BioGRID) [PMID 25416956, 29892012, 32296183].
GORASP2 interacts with PPIB (BioGRID) [PMID 35831314]; PRCC (IntAct/BioGRID) [PMID 27173435]; PRDX3 (IntAct/BioGRID) [PMID 25416956, 29892012, 31515488]; PRKAB2 (IntAct/BioGRID) [PMID 32296183]; PRKN (BioGRID) [PMID 35509820]; PRPS1 (IntAct/BioGRID/HPRD) [PMID 16189514, 29892012, 31515488, 32296183]; PRRC2A (BioGRID) [PMID 21988832]; PSMA3 (IntAct/BioGRID) [PMID 25416956]; PSMD2 (IntAct) [PMID 32814053]; PSMD6 (IntAct/BioGRID) [PMID 32296183]; PTPN11 (IntAct) [PMID 35384245]; PTRH2 (BioGRID) [PMID 29568061]; PXMP2 (BioGRID) [PMID 34079125]; RAB11A (BioGRID) [PMID 34079125, 37232246]; RAB18 (BioGRID) [PMID 35271311]; RAB1A (BioGRID/HPRD) [PMID 11739401, 35271311]; RAB1B (BioGRID) [PMID 35271311]; RAB25 (BioGRID) [PMID 37232246]; RAB27B (IntAct/BioGRID) [PMID 32296183]; RAB2A (BioGRID/HPRD) [PMID 11739401, 34079125, 35271311]; RAB35 (BioGRID) [PMID 34079125]; RAB39A (IntAct/BioGRID) [PMID 32296183]; RAB3B (BioGRID) [PMID 34079125]; RAB4A (BioGRID) [PMID 34079125, 37232246]; RAB5A (BioGRID) [PMID 34079125].
GORASP2 interacts with RAB5C (BioGRID) [PMID 34079125]; RAB7A (BioGRID) [PMID 34432599]; RAB9A (IntAct/BioGRID) [PMID 29568061, 34079125]; RAC1 (BioGRID) [PMID 31871319]; RAC2 (BioGRID) [PMID 31871319]; RAC3 (BioGRID) [PMID 31871319]; RAD54B (IntAct/BioGRID/HPRD) [PMID 16189514]; RARS1 (BioGRID) [PMID 35831314]; RAVER1 (IntAct/BioGRID) [PMID 27173435]; RBM46 (IntAct/BioGRID) [PMID 32296183]; REEP5 (BioGRID) [PMID 34079125]; REEP6 (IntAct/BioGRID) [PMID 29892012]; RER1 (BioGRID) [PMID 35271311]; RET (IntAct/BioGRID) [PMID 35384245]; RGL2 (IntAct/BioGRID) [PMID 32296183]; RGS3 (IntAct/BioGRID) [PMID 21516116, 25416956, 31515488]; RHBDD1 (BioGRID) [PMID 36857408]; RHBDD2 (IntAct) [PMID 32814053]; RHOA (IntAct/BioGRID) [PMID 26344197, 31871319, 34591642]; RHOC (BioGRID) [PMID 31871319]; RHOD (BioGRID) [PMID 31871319]; RHOG (BioGRID) [PMID 31871319]; RHOH (BioGRID) [PMID 31871319]; RMDN3 (BioGRID) [PMID 22939629]; RND2 (BioGRID) [PMID 31871319].
GORASP2 interacts with RNF43 (BioGRID) [PMID 34702444]; ROR1 (IntAct/BioGRID) [PMID 35384245]; ROR2 (IntAct/BioGRID) [PMID 35384245]; RPIA (IntAct/BioGRID) [PMID 21516116, 25416956, 29892012, 32296183]; RPN1 (BioGRID) [PMID 34079125]; RPN2 (BioGRID) [PMID 34079125]; RPS6KA1 (BioGRID) [PMID 30726710]; RPUSD2 (BioGRID) [PMID 22863883]; RUVBL2 (BioGRID) [PMID 35271311]; SAR1A (BioGRID) [PMID 35844135]; SAR1B (BioGRID) [PMID 35844135]; SBDS (BioGRID) [PMID 26344197]; SCAND1 (IntAct/BioGRID) [PMID 25416956, 32296183]; SCFD1 (BioGRID) [PMID 35271311]; SCYL2 (IntAct/BioGRID) [PMID 27173435]; SEC22A (BioGRID) [PMID 35271311]; SEC22B (BioGRID) [PMID 35271311]; SEC61B (BioGRID) [PMID 34079125]; SEC62 (BioGRID) [PMID 34079125]; SELENBP1 (IntAct/BioGRID) [PMID 21900206]; SEPTIN1 (IntAct/BioGRID) [PMID 32296183]; SEPTIN14 (IntAct/BioGRID) [PMID 32296183]; SEPTIN7 (IntAct/BioGRID) [PMID 27173435]; SEPTIN9 (BioGRID) [PMID 35831314]; SFT2D3 (BioGRID) [PMID 35271311].
GORASP2 interacts with SH3GLB1 (IntAct/BioGRID) [PMID 27173435]; SHMT1 (IntAct/BioGRID) [PMID 32296183]; SHMT2 (BioGRID) [PMID 26344197]; SLC30A5 (BioGRID) [PMID 33961781, 35271311]; SLC30A6 (BioGRID) [PMID 33961781, 35271311]; SLC35E1 (BioGRID) [PMID 35271311]; SMARCB1 (IntAct/BioGRID) [PMID 34591612]; SNRNP35 (IntAct) [PMID 32814053]; SSR1 (BioGRID) [PMID 34079125]; ST7 (BioGRID) [PMID 29395067]; STIM1 (BioGRID) [PMID 34079125]; STOX1 (IntAct/BioGRID) [PMID 25416956, 31515488]; STT3B (IntAct) [PMID 35384245]; STX4 (BioGRID) [PMID 34079125]; STX5 (BioGRID) [PMID 35271311]; STX6 (BioGRID) [PMID 34079125]; STX7 (BioGRID) [PMID 34079125]; STYK1 (IntAct/BioGRID) [PMID 35384245]; TAGLN (IntAct/BioGRID) [PMID 32296183]; TARDBP (BioGRID) [PMID 35831314]; TBCD (BioGRID) [PMID 22863883]; TCF4 (IntAct/BioGRID) [PMID 25416956, 29892012]; TECR (BioGRID) [PMID 26344197]; TEKT3 (IntAct/BioGRID) [PMID 21516116, 25416956]; TGFA (BioGRID/HPRD) [PMID 11101516, 11739402].
GORASP2 interacts with TGOLN2 (IntAct/BioGRID) [PMID 29568061, 35696571]; TIA1 (BioGRID) [PMID 29395067]; TLE5 (IntAct/BioGRID) [PMID 25416956, 29892012, 32296183]; TMED1 (BioGRID) [PMID 35271311]; TMED10 (BioGRID) [PMID 11739402, 35271311]; TMED2 (BioGRID/HPRD) [PMID 11739402, 33961781, 35271311]; TMED3 (BioGRID) [PMID 11739402]; TMED4 (IntAct/BioGRID) [PMID 28514442, 33961781, 35271311]; TMED7 (IntAct/BioGRID) [PMID 28514442, 33961781, 35271311]; TMED9 (BioGRID) [PMID 35271311]; TMEM165 (BioGRID) [PMID 35271311]; TMEM17 (IntAct/BioGRID) [PMID 26638075]; TMEM216 (IntAct/BioGRID) [PMID 26638075]; TMPRSS11B (BioGRID) [PMID 34709727]; TMPRSS2 (BioGRID) [PMID 34709727]; TMT1A (BioGRID) [PMID 34079125]; TOP3B (BioGRID) [PMID 34709727]; TP53RK (IntAct/BioGRID) [PMID 32296183]; TPH1 (IntAct/BioGRID) [PMID 32296183]; TRAF1 (IntAct/BioGRID) [PMID 25416956, 29892012, 32296183]; TRAF2 (IntAct/BioGRID/HPRD) [PMID 16189514, 25416956, 29892012, 32296183]; TRAF4 (IntAct/BioGRID) [PMID 25416956, 29892012]; TRAF5 (IntAct/BioGRID) [PMID 25416956]; TRAPPC6A (IntAct/BioGRID) [PMID 32296183]; TRIM38 (IntAct/BioGRID) [PMID 25416956, 32296183].
GORASP2 interacts with TRIM67 (BioGRID) [PMID 36215168]; TRMT6 (BioGRID) [PMID 35831314]; TRPT1 (IntAct/BioGRID) [PMID 32296183]; TSC22D1 (IntAct/BioGRID) [PMID 32296183]; TSC22D4 (IntAct/BioGRID/HPRD) [PMID 16189514]; TSEN15 (IntAct/BioGRID) [PMID 32296183]; TSN (IntAct/BioGRID) [PMID 32296183]; TTC19 (IntAct/BioGRID) [PMID 32296183]; TXLNA (IntAct/BioGRID) [PMID 25416956, 29892012, 32296183]; TYRO3 (BioGRID) [PMID 35384245]; UBA1 (BioGRID) [PMID 35831314]; UBAP2 (IntAct/BioGRID) [PMID 27173435]; UBE2Z (IntAct/BioGRID) [PMID 32296183]; UBIAD1 (BioGRID) [PMID 35271311]; UBL3 (IntAct/BioGRID) [PMID 32296183]; UGDH (BioGRID) [PMID 22863883]; VPS37B (IntAct/BioGRID) [PMID 32296183]; VPS52 (IntAct/BioGRID) [PMID 32296183]; XPNPEP1 (IntAct/BioGRID) [PMID 32296183]; XPO1 (BioGRID) [PMID 26673895]; ZBED1 (IntAct/BioGRID) [PMID 32296183]; ZBTB14 (IntAct/BioGRID) [PMID 25416956, 29892012]; ZDHHC3 (BioGRID) [PMID 35271311]; ZER1 (BioGRID) [PMID 33961781]; ZFPL1 (BioGRID) [PMID 34079125].
GORASP2 interacts with ZMAT1 (IntAct/BioGRID) [PMID 25416956, 29892012, 31515488, 32296183]; ZMYND19 (IntAct/BioGRID) [PMID 32296183]; ZNF148 (IntAct/BioGRID) [PMID 25416956, 32296183]; ZRANB1 (BioGRID) [PMID 35944360].
GORASP2 is in a complex with BLZF1 (IntAct) [PMID 14681455, 16489344, 29225785].